# mmu-miR-3471

Organism: Mus musculus
Source: DIANA-TarBase v9

Targets supported by HITS-CLIP (4):
Bpnt2 Hps6 Myo6 Nelfb
